Disease: brachial plexus neuritis
Species: Rattus norvegicus
Database: Rat Genome Database disease ontology annotations
Description: A brachial plexus neuropathy that affects the chest, shoulder, arm and hand.
Identifier: DOID:3689
Synonyms: amyotrophic neuralgia; amyotrophic neuralgias; Brachial Neuralgia; brachial neuralgias; Brachial Neuritis; Cervico Brachial Neuralgia
Parent terms: is a neuritis; is a syndrome; is a brachial plexus neuropathy
Evidence codes: ISO sequence orthology

Genes annotated directly (1):
- Septin9 (septin 9): ISO from OMIM; ISO from ClinVar PMID:16186812; ISO PMID:16186812; 1 more
